# oxaloacetate(2-) transmembrane transport

Organism: Drosophila melanogaster
Source: Gene Ontology annotations
Aspect: biological process
Evidence codes: IEA electronic annotation

The directed movement of oxaloacetate(2-) across a membrane.

Genes annotated directly: involved in, IEA (5):
- CG16736 (uncharacterized protein)
- CG6893 (uncharacterized protein)
- Dic1 (Dicarboxylate carrier 1)
- Dic2 (Dicarboxylate carrier 2)
- Dic3 (Dicarboxylate carrier 3)

Identifier: GO:1902356
Parent terms: is a oxaloacetate transport; is a carboxylic acid transmembrane transport
